melanosome assembly
Canis lupus familiaris, Gene Ontology annotations

The aggregation, arrangement and bonding together of a set of components to form a melanosome, a tissue-specific, membrane-bounded cytoplasmic organelle within which melanin pigments are synthesized and stored.

Identifier: GO:1903232
Synonyms: melanosome formation
Parent terms: is a melanosome organization; is a organelle assembly
Aspect: biological process
Evidence codes: IBA biological aspect of ancestor; IEA electronic annotation

Genes annotated directly (4):
- ABCB6 (ATP binding cassette subfamily B member 6): involved in, IEA
- HPS1 (HPS1 biogenesis of lysosomal organelles complex 3 subunit 1): involved in, IBA; IEA
- RAB32 (RAB32, member RAS oncogene family): involved in, IEA
- HPS4 (HPS4 biogenesis of lysosomal organelles complex 3 subunit 2): involved in, IEA
